Gene list: termination of g-protein coupled receptor signaling pathway
Species: Homo sapiens
Database: Harmonizome dataset GO Biological Process Annotations 2015
Description: The signaling process in which G-protein coupled receptor signaling is brought to an end. For example, through the action of GTPase-activating proteins (GAPs) that act to accelerate hydrolysis of GTP to GDP on G-alpha proteins, thereby terminating the transduced signal. (Gene Ontology, GO_0038032)
Link: http://amigo.geneontology.org/amigo/term/GO:0038032
Set type: biological process

Genes (39):
- AKAP10 (A-kinase anchoring protein 10)
- ARHGEF1 (Rho guanine nucleotide exchange factor 1)
- ARHGEF11 (Rho guanine nucleotide exchange factor 11)
- ARHGEF12 (Rho guanine nucleotide exchange factor 12)
- AXIN1 (axin 1)
- AXIN2 (axin 2)
- GRK1 (G protein-coupled receptor kinase 1)
- GRK2 (G protein-coupled receptor kinase 2)
- GRK3 (G protein-coupled receptor kinase 3)
- GRK4 (G protein-coupled receptor kinase 4)
- GRK5 (G protein-coupled receptor kinase 5)
- GRK6 (G protein-coupled receptor kinase 6)
- GRK7 (G protein-coupled receptor kinase 7)
- MYH9 (myosin heavy chain 9)
- RGS1 (regulator of G protein signaling 1)
- RGS10 (regulator of G protein signaling 10)
- RGS11 (regulator of G protein signaling 11)
- RGS12 (regulator of G protein signaling 12)
- RGS13 (regulator of G protein signaling 13)
- RGS14 (regulator of G protein signaling 14)
- RGS16 (regulator of G protein signaling 16)
- RGS17 (regulator of G protein signaling 17)
- RGS18 (regulator of G protein signaling 18)
- RGS19 (regulator of G protein signaling 19)
- RGS2 (regulator of G protein signaling 2)
- RGS20 (regulator of G protein signaling 20)
- RGS21 (regulator of G protein signaling 21)
- RGS22 (regulator of G protein signaling 22)
- RGS3 (regulator of G protein signaling 3)
- RGS4 (regulator of G protein signaling 4)
- RGS5 (regulator of G protein signaling 5)
- RGS6 (regulator of G protein signaling 6)
- RGS7 (regulator of G protein signaling 7)
- RGS8 (regulator of G protein signaling 8)
- RGS9 (regulator of G protein signaling 9)
- RGSL1 (regulator of G protein signaling like 1)
- SNX13 (sorting nexin 13)
- SNX14 (sorting nexin 14)
- SNX25 (sorting nexin 25)
